Gene set: Skin-stromal cell
Species: Homo sapiens
Database: Harmonizome dataset Tabula Sapiens Gene-Cell Associations
Description: stromal cell from skin associated with CL_0000499 (Tabula Sapiens)
Set type: cell type
Association: gene-cell type associations by differential expression of gene across cell types
Measurement: gene expression by RNA-seq

Genes (100):
- SERPINE2 (serpin family E member 2)
- CXCL1 (C-X-C motif chemokine ligand 1)
- TNFAIP6 (TNF alpha induced protein 6)
- AKR1C1 (aldo-keto reductase family 1 member C1)
- CEMIP (cell migration inducing hyaluronidase 1)
- CXCL3 (C-X-C motif chemokine ligand 3)
- IL6 (interleukin 6)
- NPTX2 (neuronal pentraxin 2)
- MT2A (metallothionein 2A)
- CCL20 (C-C motif chemokine ligand 20)
- MMP1 (matrix metallopeptidase 1)
- PTGES (prostaglandin E synthase)
- MT1A (metallothionein 1A)
- G0S2 (G0/G1 switch 2)
- SLC39A1 (solute carrier family 39 member 1)
- CEBPB (CCAAT enhancer binding protein beta)
- FST (follistatin)
- EDNRB (endothelin receptor type B)
- CXCL8 (C-X-C motif chemokine ligand 8)
- GREM1 (gremlin 1, DAN family BMP antagonist)
- GEM (GTP binding protein overexpressed in skeletal muscle)
- RFX8 (regulatory factor X8)
- FZD10 (frizzled class receptor 10)
- VASN (vasorin)
- PAPPA (pappalysin 1)
- TWIST2 (twist family bHLH transcription factor 2)
- IL33R (interleukin 33 receptor)
- SLC43A3 (solute carrier family 43 member 3)
- MMP3 (matrix metallopeptidase 3)
- TRAF1 (TNF receptor associated factor 1)
- ANXA5 (annexin A5)
- CTSL (cathepsin L)
- THAP2 (THAP domain containing 2)
- CXCL2 (C-X-C motif chemokine ligand 2)
- MTHFD2 (methylenetetrahydrofolate dehydrogenase (NADP+ dependent) 2, methenyltetrahydrofolate cyclohydrolase)
- CLMP (CXADR like cell adhesion molecule)
- NFKB2 (nuclear factor kappa B subunit 2)
- MT1X (metallothionein 1X)
- PRRX2 (paired related homeobox 2)
- MEDAG (mesenteric estrogen dependent adipogenesis)
- METRNL (meteorin like, glial cell differentiation regulator)
- CMSS1 (cms1 ribosomal small subunit homolog)
- CCBE1 (collagen and calcium binding EGF domains 1)
- SLC39A14 (solute carrier family 39 member 14)
- COCH (cochlin)
- RIPK2 (receptor interacting serine/threonine kinase 2)
- NANOS1 (nanos C2HC-type zinc finger 1)
- CYP26B1 (cytochrome P450 family 26 subfamily B member 1)
- RASD2 (RASD family member 2)
- PWP2 (PWP2 small subunit processome component)
- PHC2 (polyhomeotic homolog 2)
- LIF (LIF interleukin 6 family cytokine)
- CHST7 (carbohydrate sulfotransferase 7)
- CD44 (CD44 molecule (IN blood group))
- AKR1C2 (aldo-keto reductase family 1 member C2)
- LRRC15 (leucine rich repeat containing 15)
- FAM180A (family with sequence similarity 180 member A)
- THBS2 (thrombospondin 2)
- ABL1 (ABL proto-oncogene 1, non-receptor tyrosine kinase)
- TFPI2 (tissue factor pathway inhibitor 2)
- TMEM38B (transmembrane protein 38B)
- DIRAS3 (DIRAS family GTPase 3)
- WIPI1 (WD repeat domain, phosphoinositide interacting 1)
- SPHK1 (sphingosine kinase 1)
- WTAP (WT1 associated protein)
- ZDHHC9 (zDHHC palmitoyltransferase 9)
- RELB (RELB proto-oncogene, NF-kB subunit)
- NFKBIE (NFKB inhibitor epsilon)
- TWIST1 (twist family bHLH transcription factor 1)
- INO80B (INO80 complex subunit B)
- RRP9 (ribosomal RNA processing 9, U3 small nucleolar RNA binding protein)
- ARSG (arylsulfatase G)
- ANKRD10 (ankyrin repeat domain 10)
- TNN (tenascin N)
- IL15RA (interleukin 15 receptor subunit alpha)
- KAZN (kazrin, periplakin interacting protein)
- IL24 (interleukin 24)
- CFAP69 (cilia and flagella associated protein 69)
- MMP10 (matrix metallopeptidase 10)
- SLX1A (structure-specific endonuclease subunit SLX1A)
- BOP1 (BOP1 ribosomal biogenesis factor)
- CSNK1E (casein kinase 1 epsilon)
- NINJ1 (ninjurin 1)
- MPZL1 (myelin protein zero like 1)
- NOP16 (NOP16 nucleolar protein)
- HS3ST3B1 (heparan sulfate-glucosamine 3-sulfotransferase 3B1)
- SPRY2 (sprouty RTK signaling antagonist 2)
- CHIC2 (cysteine rich hydrophobic domain 2)
- PDPN (podoplanin)
- PANX1 (pannexin 1)
- ELK3 (ETS transcription factor ELK3)
- TGIF1 (TGFB induced factor homeobox 1)
- PCBP3 (poly(rC) binding protein 3)
- MAMLD1 (mastermind like domain containing 1)
- IGSF8 (immunoglobulin superfamily member 8)
- MMP19 (matrix metallopeptidase 19)
- PHLDA1 (pleckstrin homology like domain family A member 1)
- COPS8 (COP9 signalosome subunit 8)
- HAUS7 (HAUS augmin like complex subunit 7)
- CD59 (CD59 molecule (CD59 blood group))
